Organism: Danio rerio
Source: FishEnrichr library Phenotype GeneRIF
Set type: genes linked to the term through PubMed papers that mention both

Genes (15):
- cyp3a65 (cytochrome P450, family 3, subfamily A, polypeptide 65)
- jag1a (jagged canonical Notch ligand 1a)
- foxi1 (forkhead box i1)
- wnt4 (wingless-type MMTV integration site family, member 4)
- fgf10a (fibroblast growth factor 10a)
- pbx4 (pre-B-cell leukemia transcription factor 4)
- sox17 (SRY-box transcription factor 17)
- 573213
- dusp4 (dual specificity phosphatase 4)
- 573128
- ptf1a (pancreas associated transcription factor 1a)
- hdac1 (histone deacetylase 1)
- shha (sonic hedgehog signaling molecule a)
- meis3 (myeloid ecotropic viral integration site 3)
- neurod1 (neuronal differentiation 1)

Gene set: foregut morphogenesis
